regulation of synaptic vesicle neurotransmitter loading
Homo sapiens, SynGO

GO term: GO:0099162

Annotated genes (2):
- SLC10A4 (solute carrier family 10 member 4): PMID 25176177 (intacttissue, cellfree, generic, tmmtransport, knockout)
- GAPDH (glyceraldehyde-3-phosphate dehydrogenase): PMID 12488440 (intacttissue, wb, generic, tmmtransport, antagonist, antibody)
